GO term: beta-glucuronidase activity
Species: Homo sapiens
Database: Gene Ontology annotations
Description: Catalysis of the reaction: a beta-D-glucuronoside + H2O = an alcohol + D-glucuronate.
Identifier: GO:0004566
Parent terms: is a glucuronidase activity
Aspect: molecular function
Evidence codes: IBA biological aspect of ancestor; IDA direct assay; IEA electronic annotation; ISS sequence or structural similarity; TAS traceable author statement

Genes annotated directly (4):
- GUSB (glucuronidase beta): enables, TAS PMID:3468507; IDA PMID:7354065; TAS; IEA; 1 more
- GUSBP11 (GUSB pseudogene 11): enables, IEA
- HPSE (heparanase): enables, TAS PMID:10395325
- KL (klotho): enables, IEA; ISS
